baf
Homo sapiens, Harmonizome dataset GeneRIF Biological Term Annotations

Set type: biological term
Association: gene-biological term associations from literature-supported statements describing functions of genes
Measurement: association by literature curation

Genes (20):
PPP4C, ANKLE2, NFIC, ZMIZ2, SSX1, BANF1, VRK1, KAT2B, ARID1B, ARID1A, EMD, TMPO, WFDC2, DPF3, TOP2A, LEMD3, CRX, SS18, LMNA, SMARCA4
